Disease: psoriasis 2
Species: Homo sapiens
Database: Alliance of Genome Resources disease annotations
Description: A psoriasis that has material basis in heterozygous mutation in the CARD14 gene on chromosome 17q25.
Identifier: DOID:0080475
Synonyms: Psoriasis Susceptibility 2; PSORS2
Parent terms: is a psoriasis
Evidence codes: IAGP association of genotype and phenotype; IEA electronic annotation

Associated genes (1):
- CARD14 (caspase recruitment domain family member 14): implicated, IAGP | implicated via orthology, IEA based on Card14 (Mmu)
